Alveolar epithelial cell Type 1, Blood, Non-small Cell Lung Cancer
Mus musculus, CellMarker 2.0

Cell Ontology: CL:0002062
Papers: Tumorigenic circulating tumor cells from xenograft mouse models of non-metastatic NSCLC patients reveal distinct single cell heterogeneity and drug responses. Molecular cancer 2022 (PMID 35279152)
Tissue: Blood
Condition: Non-small Cell Lung Cancer

Marker genes (5):
- Ager (advanced glycosylation end product-specific receptor): experiment (PMID 35279152)
- Akap5 (A kinase anchor protein 5): experiment (PMID 35279152)
- Clic3 (chloride intracellular channel 3): experiment (PMID 35279152)
- Cryab (crystallin, alpha B): experiment (PMID 35279152)
- Pdpn (podoplanin): experiment (PMID 35279152)
